ZNF669 (zinc finger protein 669)
Homo sapiens, DoRothEA, low-confidence levels D and E

Confidence scale: A (highest, curated) to E (lowest, predicted from motifs or co-expression)

Confidence E, positive mode of regulation (114):
GSK3B, DCP1A, RNFT1, MED1, FAM234A, TFAM, EAPP, POLR3C, MOCS3, NSD1, PPP6C, UTP3, CHUK, RNF13, ZNF14, HCFC1R1, ZXDA, GTF3C4, EIF3A, EXOC8, UBE4A, ZNF426, ZNF281, PRRC2B, TOR1A,
PRDM4, ZNF134, ZNF689, ZNF845, TASOR2, JKAMP, ZNF670, USP1, PPP1R8, KTI12, UBIAD1, DDX20, DAZAP2, ZNF324, RBM12, NKAPD1, TPR, SPTLC1, CNOT1, ZBTB24, BRD2, DDX18, CCNT1, RBMXL1, PRPF38B,
ZNF384, CCDC59, ZNF597, PAK2, RNF139, ATXN7L3B, ZSCAN29, SMG8, ATRN, ZNFX1, ZBTB33, CBLL1, ZNF317, IGF2R, DNAJC14, M6PR, SNIP1, ZNF699, UTP23, UBR7, CSTF1, TAF2, ZNF773, HNRNPA0, ATMIN,
ZBTB2, KHDRBS1, MPHOSPH10, MIEF1, GOSR1, CDK12, TNPO3, CEBPZ, SPTY2D1, BAG5, CDKN2AIP, DHX9, EIF5, ICE1, ZBTB6, SCAF8, SMCR8, CHAMP1, HMGN4, HAUS2, NONO, GCC1, ZNF200, VHL, BECN1,
SPRTN, ZSCAN25, CD53, DIS3, ZNF264, KIAA1143, POLR1F, DDX46, ASH1L, TGS1, ZBTB39, CCNJ, CSTF2T, ZNF805
